# Gly-tRNA(Ala) deacylase activity

Organism: Escherichia coli K-12
Source: Gene Ontology annotations
Aspect: molecular function
Evidence codes: IDA direct assay; IEA electronic annotation

Catalysis of the reaction: glycyl-tRNA(Ala) + H2O = tRNA(Ala) + glycine + H+.

Genes annotated directly (1):
- dtd (D-aminoacyl-tRNA deacylase): enables, IDA PMID:28362257; IEA

Identifier: GO:0106026
Parent terms: is a aminoacyl-tRNA deacylase activity
